Citrullinemia type I
Homo sapiens, Enrichr library Rare Diseases AutoRIF ARCHS4 Predictions

Set type: genes associated with a disease
Resource: https://amp.pharm.mssm.edu/geneshot/

Genes (200):
A1CF, A2M, ABCB11, ABCB4, ABCC2, ABCG5, ABCG8, ACOX2, ACSM2A, ACSM2B, ACSM5, ACY1, ADH1A, ADH1C, ADH4, ADH6, AFM, AGT, AGXT, AGXT2, AHCY, AHSG, AKR1C4, ALB, ALDH4A1,
AMBP, ANG, ANGPTL3, AOX1, APCS, APOA2, APOA5, APOB, APOC1, APOC2, APOC3, APOC4-APOC2, APOH, APOM, ARFGEF2, ARG1, ASGR1, ASGR2, ATRN, BAAT, BHMT2, C2, C2orf72, C3, C3P1,
C4A, C4B, C4BPA, C5, C6, C8A, C8B, C9, CERS2, CFB, CFH, CFHR2, CFHR3, CFHR4, CFHR5, CFI, CLUH, CP, CPB2, CPN1, CYP2A6, CYP2C18, CYP2C8, CYP2C9, CYP2D6,
CYP2E1, CYP4A11, CYP4F2, CYP8B1, DPYS, EHHADH, ENTPD5, EPHX1, F11, F12, F13B, F2, F5, F7, F9, FGA, FGB, FGFR4, FGG, FGL1, FMO5, FTCD, G6PC1, GCN1, GJB1,
GLUD1, GLYCTK, GYS2, HAO1, HAO2, HDLBP, HGD, HGFAC, HMGCS2, HNF4A, HP, HPD, HPN, HPR, HPX, HRG, HSD17B6, HYAL1, ILRUN, INHBC, ITIH1, ITIH2, ITIH3, ITIH4, KNG1,
LDHD, MAT1A, MBL2, MLXIPL, MOGS, MST1, MST1P2, MTND4P20, NOMO1, NOMO2, NOP9, NR1H4, NR1I2, ORM1, ORM2, OTC, P4HB, PAH, PC, PCK1, PCK2, PCYT2, PLA2G12B, PLG, PLGLB2,
PON1, POR, PROC, PRODH2, PROS1, RAB17, RBP4, RP11-407N17.3, RP4-608O15.3, RP5-966M1.6, RRBP1, SAA4, SEC16B, SELENOP, SEMA4G, SEPHS2, SERPINA1, SERPINA11, SERPINA3, SERPINA4, SERPINA5, SERPINA7, SERPINC1, SERPIND1, SERPINF2,
SHMT1, SLC10A1, SLC22A1, SLC22A7, SLC25A47, SLC27A2, SLC28A1, SLC2A2, SLC38A3, SLC39A14, SLC39A7, SLCO1B1, SMG5, SMLR1, TDO2, TF, TM4SF5, TMPRSS6, UGT1A3, UGT1A4, UGT2B10, UGT2B4, UGT2B7, UROC1, VTN
